Organism: Homo sapiens
Source: Gene Ontology annotations
Aspect: biological process
Evidence codes: IBA biological aspect of ancestor; IDA direct assay; IEA electronic annotation; IGI genetic interaction; IMP mutant phenotype; ISS sequence or structural similarity; TAS traceable author statement

Genes annotated directly (25):
- GIPC1 (GIPC PDZ domain containing family member 1): involved in, ISS
- SCG2 (secretogranin II): involved in, TAS PMID:9473216
- S100A2 (S100 calcium binding protein A2): involved in, IMP PMID:15313892; IBA
- FN1 (fibronectin 1): involved in, IDA PMID:20123964
- TNFSF12 (TNF superfamily member 12): involved in, TAS PMID:14961121
- FAP (fibroblast activation protein alpha): involved in, IDA PMID:16651416
- LOXL2 (lysyl oxidase like 2): involved in, IMP PMID:21835952
- DPP4 (dipeptidyl peptidase 4): involved in, IDA PMID:16651416
- FSTL1 (follistatin like 1): involved in, ISS; IEA
- PLXND1 (plexin D1): involved in, ISS; IEA
- RHOA (ras homolog family member A): acts upstream of or within, IGI with STARD13 PMID:20208559
- S100P (S100 calcium binding protein P): involved in, IMP PMID:15313892; IBA
- CDH13 (cadherin 13): involved in, IDA PMID:14729458
- PRKX (protein kinase cAMP-dependent X-linked catalytic subunit): involved in, IMP PMID:21684272
- CYP1B1 (cytochrome P450 family 1 subfamily B member 1): involved in, ISS
- PTP4A3 (protein tyrosine phosphatase 4A3): acts upstream of or within, IMP PMID:24403062 | involved in, IBA; IEA
- PRSS3P2 (PRSS3 pseudogene 2): involved in, IMP PMID:15313892
- PRSS3 (serine protease 3): involved in, IMP PMID:15313892
- PIK3CA (phosphatidylinositol-4,5-bisphosphate 3-kinase catalytic subunit alpha): involved in, TAS PMID:19200708
- STARD13 (StAR related lipid transfer domain containing 13): acts upstream of or within, IGI with RHOA PMID:20208559; IMP PMID:20208559
- ADGRA2 (adhesion G protein-coupled receptor A2): involved in, ISS; IEA
- NOS3 (nitric oxide synthase 3): involved in, IMP PMID:8999856
- PXN (paxillin): involved in, IMP PMID:24863063; IBA
- ABL1 (ABL proto-oncogene 1, non-receptor tyrosine kinase): involved in, IMP PMID:24863063
- CALCA (calcitonin related polypeptide alpha): involved in, IDA PMID:17267696

Genes annotated directly: involved in, IEA (5):
- EDN2 (endothelin 2)
- GREM1 (gremlin 1, DAN family BMP antagonist)
- ITGB2 (integrin subunit beta 2)
- NRP1 (neuropilin 1)
- PAXIP1 (PAX interacting protein 1)

Genes annotated directly: involved in, IBA (7):
PLEKHG5, S100A12, S100A7, S100A7A, S100A7P3, S100A8, S100A9

Shown not to apply (1):
- STAT1 (signal transducer and activator of transcription 1): involved in, IMP PMID:16585190

Further genes annotated to more specific terms (33):
MICALL1 EPHB4 CRIPTO CLEC14A CTNND1 CORO1B SRF MIA3 CXCL13 SLIT2 EGR3 CDH5 NR4A1 AKT1 SOX18 VEGFA ID1 GPLD1 GAB1 MMRN2 FGF2 PACSIN2 LGALS8 EFNB2 PIK3R3
HMGB1 MYH9 ROBO1 EHD4 ADTRP CCN3 EMP2 RAB13

GO term: endothelial cell migration
The orderly movement of an endothelial cell into the extracellular matrix to form an endothelium.
Identifier: GO:0043542
Parent terms: is a cell migration
Child terms with annotated genes: endothelial cell chemotaxis (11); blood vessel endothelial cell migration (28); lymphatic endothelial cell migration (1)
